Organism: Gallus gallus
Source: Gene Ontology annotations
Aspect: cellular component
Evidence codes: IBA biological aspect of ancestor; IEA electronic annotation; ISS sequence or structural similarity

Genes annotated directly (6):
- NOS1AP (nitric oxide synthase 1 adaptor protein): colocalizes with, IEA
- CACNA1C (calcium voltage-gated channel subunit alpha1 C): located in, IEA; ISS
- CACNA1S (calcium voltage-gated channel subunit alpha1 S): located in, IEA; ISS
- A0A8V1A1B4: is active in, IEA
- CAPN3 (calpain 3): located in, ISS
- DYSF (dysferlin): is active in, IBA | located in, IEA

Genes annotated directly: located in, IEA (18):
ANK2 ANK3 ATP1A1 ATP1B1 ATP2B4 BIN1 CACNA2D1 CAV3 KCNJ11 KCNJ12 KCNJ2 KCNJ4 LOC395944 NOS1 REM1 SCN5A STAC STBD1

Further genes annotated to more specific terms (5):
CACNG1, CACNG4, CACNA1D, CACNB2, LOC107050029

GO term: T-tubule
Invagination of the plasma membrane of a muscle cell that extends inward from the cell surface around each myofibril. The ends of T-tubules make contact with the sarcoplasmic reticulum membrane.
Identifier: GO:0030315
Synonyms: transverse tubule
Parent terms: is a cellular anatomical structure; part of sarcolemma
Child terms with annotated genes: L-type voltage-gated calcium channel complex (8)
